Gene list: fbxo31
Organism: Homo sapiens
Source: Harmonizome dataset GeneRIF Biological Term Annotations
Set type: biological term
Association: gene-biological term associations from literature-supported statements describing functions of genes
Measurement: association by literature curation
F-box protein 31. This gene is a member of the F-box family. Members are classified into three classes according to the substrate interaction domain, FBW for WD40 repeats, FBL for leucing-rich repeats, and FBXO for other domains. This protein, classified into the last category because of the lack of a recognizable substrate binding domain, has been proposed to be a component of the SCF ubiquitination complex. It is thought to bind and recruit substrate for ubiquitination and degradation. This protein may have a role in regulating the cell cycle as well as dendrite growth and neuronal migration. Alternative splicing results in multiple transcript variants. [provided by RefSeq, Sep 2013] (NCBI Entrez Gene Database, 79791)

Genes (5):
CDT1, MAPK14, FBXO31, CCND1, MAP2K6
